Organism: Mus musculus
Source: Enrichr library MGI Mammalian Phenotype 2017
Set type: genes associated with a phenotype

Genes (35):
- Pax5 (paired box 5)
- Atp11c (ATPase, class VI, type 11C)
- Pik3cd (phosphatidylinositol-4,5-bisphosphate 3-kinase catalytic subunit delta)
- Lyn (Lyn proto-oncogene, Src family tyrosine kinase)
- Pdcd1 (programmed cell death 1)
- Sh3bp2 (SH3-domain binding protein 2)
- Dll1 (delta like canonical Notch ligand 1)
- Cd79a (CD79A antigen (immunoglobulin-associated alpha))
- Il7r (interleukin 7 receptor)
- Prkcb (protein kinase C, beta)
- Spns2 (SPNS lysolipid transporter 2, sphingosine-1-phosphate)
- Btk (Bruton agammaglobulinemia tyrosine kinase)
- Vav1 (vav guanine nucleotide exchange factor 1)
- Cyld (CYLD lysine 63 deubiquitinase)
- Bst1 (bone marrow stromal cell antigen 1)
- Pou2f2 (POU domain, class 2, transcription factor 2)
- Arhgef1 (Rho guanine nucleotide exchange factor 1)
- Arid3a (AT-rich interaction domain 3A)
- Ptpn2 (protein tyrosine phosphatase, non-receptor type 2)
- THUMPD3-AS1
- Myb (Myb proto-oncogene, transcription factor)
- Sppl2a (signal peptide peptidase like 2A)
- Il5ra (interleukin 5 receptor, alpha)
- Notch2 (notch 2)
- Igh-J (immunoglobulin heavy chain, joining region)
- Zeb1 (zinc finger E-box binding homeobox 1)
- Dock8 (dedicator of cytokinesis 8)
- Rel (Rel proto-oncogene, NFKB subunit)
- Rac2 (Rac family small GTPase 2)
- Ms4a1 (membrane-spanning 4-domains, subfamily A, member 1)
- Ighm (immunoglobulin heavy constant mu)
- Pfdn1 (prefoldin 1)
- Bcl10 (B cell leukemia/lymphoma 10)
- Cd81 (CD81 antigen)
- Jak3 (Janus kinase 3)

Gene set: MP:0004978 decreased B-1 B cell number
